microRNA family: miR-325-3p (seed UUAUUGA)
Species: Homo sapiens
Database: TargetScanHuman 8.0
Description: Members: hsa-miR-325-3p UUUAUUGAGGACCUCCUAUCAA
Method: default predictions from seed matches in 3' UTRs; a lower score predicts stronger repression

Cumulative weighted context++ score -0.4 or lower (76):
- ACP5 (acid phosphatase 5, tartrate resistant)
- ACTRT1 (actin related protein T1)
- AGBL5 (AGBL carboxypeptidase 5)
- APOC2 (apolipoprotein C2)
- APOC4-APOC2 (APOC4-APOC2 readthrough (NMD candidate))
- ART3 (ADP-ribosyltransferase 3 (inactive))
- ATP6V1G2 (ATPase H+ transporting V1 subunit G2)
- CABYR (calcium binding tyrosine phosphorylation regulated)
- CASP4 (caspase 4)
- CDKN2A-AS1 (CDKN2A antisense RNA 1)
- CMC2 (C-X9-C motif containing 2)
- COX7A1 (cytochrome c oxidase subunit 7A1)
- CPVL (carboxypeptidase vitellogenic like)
- CSN1S1 (casein alpha s1)
- CSN2 (casein beta)
- CYP3A7 (cytochrome P450 family 3 subfamily A member 7)
- CYSTM1 (cysteine rich transmembrane module containing 1)
- DEFB123 (defensin beta 123)
- DEFB129 (defensin beta 129)
- DNLZ (DNL-type zinc finger)
- DR1 (down-regulator of transcription 1)
- EFL1 (elongation factor like GTPase 1)
- ESX1 (ESX homeobox 1)
- FAM25A (family with sequence similarity 25 member A)
- FDPS (farnesyl diphosphate synthase)
- GKN1 (gastrokine 1)
- GRXCR1 (glutaredoxin and cysteine rich domain containing 1)
- H1-8 (H1.8 linker histone)
- HP (haptoglobin)
- HPR (haptoglobin-related protein)
- IFITM1 (interferon induced transmembrane protein 1)
- IMPDH2 (inosine monophosphate dehydrogenase 2)
- INPP1 (inositol polyphosphate-1-phosphatase)
- KLK11 (kallikrein related peptidase 11)
- KRTAP4-1 (keratin associated protein 4-1)
- KRTAP8-1 (keratin associated protein 8-1)
- LAMTOR5 (late endosomal/lysosomal adaptor, MAPK and MTOR activator 5)
- LCN15 (lipocalin 15)
- LDOC1 (LDOC1 regulator of NFKB signaling)
- MRPL52 (mitochondrial ribosomal protein L52)
- MYL1 (myosin light chain 1)
- NOP53 (NOP53 ribosome biogenesis factor)
- PAGE4 (PAGE family member 4)
- PRDX4 (peroxiredoxin 4)
- PRM1 (protamine 1)
- PRSS22 (serine protease 22)
- PSMB7 (proteasome 20S subunit beta 7)
- RBM42 (RNA binding motif protein 42)
- RBP7 (retinol binding protein 7)
- RHOXF1 (Rhox homeobox family member 1)
- RMDN2 (regulator of microtubule dynamics 2)
- RP11-542P2.1
- RPLP1 (ribosomal protein lateral stalk subunit P1)
- RPS27L (ribosomal protein S27 like)
- S100A2 (S100 calcium binding protein A2)
- S100A4 (S100 calcium binding protein A4)
- SCGB1A1 (secretoglobin family 1A member 1)
- SCGB1C1 (secretoglobin family 1C member 1)
- SCGB2A1 (secretoglobin family 2A member 1)
- SERPINA9 (serpin family A member 9)
- SH2D6 (SH2 domain containing 6)
- SNN (stannin)
- SPINK5 (serine peptidase inhibitor Kazal type 5)
- SPINK6 (serine peptidase inhibitor Kazal type 6)
- SPINK7 (serine peptidase inhibitor Kazal type 7)
- SPINK8 (serine peptidase inhibitor Kazal type 8 (putative))
- SSR4 (signal sequence receptor subunit 4)
- STAU1 (staufen double-stranded RNA binding protein 1)
- STRA13
- TATDN1 (TatD DNase domain containing 1)
- THYN1 (thymocyte nuclear protein 1)
- TMEM126B (transmembrane protein 126B)
- TNP1 (transition protein 1)
- TXNDC17 (thioredoxin domain containing 17)
- UBC (ubiquitin C)
- ZUP1 (zinc finger containing ubiquitin peptidase 1)

Score from -0.4 to -0.2 (336):
ACRV1 NCBP2 BANF1 SPATA17 MYL7 MDH2 SERPINH1 RNASE1 ANP32A POPDC2 EBNA1BP2 GABARAP MT3 UBE2E2 CEP295 CLDN3 SERPINB3 SLC38A11 PRR16 ZNF574 CTSH ESM1 H2AZ1 UBE2D3 FJX1
NOMO1 HGD APOC4 GAPDH BORA CLVS1 CFP DLL4 RTN4 UQCC2 GPR37 PRIMA1 MYOZ1 RELL2 LOXHD1 SFTA3 IDH3B AL359878.1 LORICRIN UBAP2L STX8 RTL8C TSPAN12 SLC25A47 YEATS4
SAXO2 CTXN2 UQCRC2 FGG TG KRT27 TNFSF10 CABS1 CD52 CCNDBP1 TMEM234 RABEP2 C22orf23 OPN5 OIT3 TSEN34 CLEC4G POLD4 FAM167B SRA1 CRNN AQP12A CBLN3 PRODH2 CPLX3
NEDD8 LINGO1 CZIB TAC4 ACTRT2 CLU CCNG1 FAM217A SLC25A4 TMEM52B WNT6 RBM41 RP11-204N11.1 HAND2 COX8A NPM1 CD1A C1orf35 EMC4 ROM1 RAB41 CENPE KRTAP10-11 ZNF385B SYTL1
MAD2L2 GART GHRH GOLGA7B GKAP1 IMPG1 FOXO4 KRT24 JAGN1 COQ10A ZCCHC12 PAX9 RGS13 THAP1 OFD1 UNC119 UFC1 LBP UBTD1 MBTPS1 UBE2G1 AC004381.6 NUDCD2 SPAG7 CXCL13
CNPPD1 FABP3 BCS1L PRRT4 IL22RA2 RAP1B ADH1B TTC23L UFSP1 CNFN KCNK4 ARMCX1 ORM1 SLC25A46 QARS MASTL KRTAP11-1 PRADC1 CCDC77 IFITM3 TEFM CRYBA2 S100A10 FBXO2 REM1
USP16 HOXB1 AP005482.1 TSPAN3 CSRP3 ATP5PO PPP1R27 TROAP GJB3 ACTR10 EFNA4 RP11-527L4.2 TNNI2 FKBP3 JOSD2 POLB SC5D LIG1 SKP1 HBM GABPB1 NOMO3 SERPINB4 SLC10A3 BAALC
PSEN2 DARS1 NTSR2 SELENOW IGSF11 ANAPC5 BBC3 CACYBP ARMCX2 HCAR3 IL23A OC90 SCGB3A1 TPPP3 SRRM5 UTF1 CENPT LINC01620 NUCB2 CYYR1 FAM241B DYNLT4 SLC22A14 DTNBP1 NREP
TRAPPC12 FATE1 TMC4 GPRASP2 TRAPPC6A C16orf90 TCN1 WDR27 CDC42SE2 BPIFB4 KRT5 CPNE1 TESK1 KRT13 TMCO1 PHB2 SLC22A17 PMP2 UTP3 IRX2-DT HIRIP3 APOA4 POLI NANOS3 REM2
GFM2 SGCG KRTAP2-4 RPL11 RPL12 UCP1 NTF3 LIMA1 TSG101 RTL8B KXD1 TMEM81 RP11-178L8.4 CD53 SAMM50 C2orf80 ANKRD34B NKX6-2 ARMH1 VCF1 MYCBPAP PEF1 KRT25 C9orf38 TSC22D3
KRT76 CDV3 PHF6 IL22 ZNF580 AHSP OSGEP SNAI1 AIMP2 IGSF1 CATSPERQ ENSG00000270466 SNAPIN SNRPB2 PRXL2C SBDS PANX2 STK11IP PCCA C11orf52 GET3 KRT4 HCAR2 RPS17 PAPSS1
RHOG PDCD10 UBA7 KRT10 CPXCR1 SLX1A HPGD SUPT5H FEZF2 NPW C16orf95 FGA SDCCAG8 PLIN2 F12 LMCD1 ADCY4 CDKN1B RTL3 RPL3 ANKRD22 BIK ENTREP3 CSTA LRRTM4
CD1E HNRNPL WHRN PKD2L1 TNFRSF18 PDLIM1 CXCR3 PGBDF NEFM CA10 VIM GABRA6 PSMC4 TMEM88 CXCL17 C1QTNF5 PRELID1 EMX2 SCPEP1 PNMA6A UBA52 IFT74 OTOS ACADM CAPG
ORM2 TMCO2 CGB1 IFITM2 NOMO2 FOXF2 ADCK1 PFDN1 NACAD SOX3 NFIL3

Score weaker than -0.2, or not scored (1952):
A2M, AACS, AAK1, ABCA12, ABCA13, ABCB11, ABCB9, ABCD2, ABHD13, ABHD8, ABITRAM, ABRAXAS2, ABTB1, ABTB2, AC003102.1, AC006372.1, AC010441.1, AC068987.1, ACAP2, ACE2, ACHE, ACOT13, ACTN2, ACVR1C, ACVRL1,
ADA, ADA2, ADAM12, ADAM22, ADAM32, ADAMDEC1, ADAMTS10, ADAMTS19, ADARB1, ADCY2, ADCY6, ADCYAP1R1, ADGRB1, ADGRE1, ADGRF2P, ADGRG4, ADGRL1, ADGRL3, ADNP, ADORA3, ADPRH, ADRA2B, AEBP1, AEBP2, AF196779.12,
AFAP1, AFAP1L1, AFM, AGGF1, AGO3, AGPAT3, AHCTF1, AHNAK2, AHSA2P, AIFM2, AIPL1, AJAP1, AJUBA, AK2, AK4, AK8, AKAP19, AKIRIN1, AKT1, AKT2, ALDH16A1, ALDH1A2, ALDH1L2, ALDH4A1, ALKBH5,
ALOXE3, ALPK3, ALX4, AMD1, AMDHD1, AMER2, AMFR, AMH, AMN, AMN1, AMPD3, ANGPTL2, ANGPTL3, ANKH, ANKHD1, ANKRD12, ANKRD2, ANKRD28, ANKRD34C, ANKRD46, ANKRD50, ANKZF1, ANO3, ANO8, ANOS1,
AOC1, AP1G2, AP1S2, AP2B1, AP2M1, AP2S1, AP3D1, AP3M1, AP3S2, APBA1, APLP1, APLP2, APOA2, APOC1, APOC3, APPBP2, AQP12B, AQP2, AQP5, AQP6, AQP7, ARFGEF1, ARFGEF2, ARHGAP1, ARHGAP26,
ARHGAP31, ARHGEF17, ARHGEF18, ARHGEF28, ARHGEF9, ARID3B, ARID5A, ARL1, ARL13B, ARL4C, ARL6, ARL8B, ARMCX3, ARMCX4, ARMCX6, ARNT2, ARPC5L, ARPIN-AP3S2, ART4, ASAH1, ASB12, ASB13, ASPNAT, ASPRV1, ASXL2,
ATG13, ATG14, ATP10A, ATP11A, ATP11B, ATP11C, ATP1A2, ATP1B4, ATP2B2, ATP5F1B, ATP5PB, ATP6V0D1, ATP6V1C2, ATP9A, ATXN7, AZIN1, B3GALT4, B3GNT5, B3GNT7, B4GALT5, B4GALT6, BACE1, BACH1, BAG1, BARX1,
BAZ2B, BBS12, BCAP31, BCAS3, BCAS4, BCAT1, BCKDHB, BCL10, BCL2L11, BCLAF1, BEAN1, BEND4, BEST2, BIRC6, BLOC1S5, BLTP3A, BLTP3B, BLVRB, BLZF1, BMP2K, BMP7, BMPR1A, BPIFA2, BRSK2, BRWD3,
BSND, C10orf62, C11orf68, C11orf87, C19orf53, C19orf73, C1orf167, C1orf226, C1QTNF12, C1QTNF4, C20orf144, C20orf96, C21orf91, C2CD4C, C6orf15, C6orf47, C8A, CABP2, CACNA1F, CACNG7, CADPS, CADPS2, CALD1, CALM1, CALM3,
CALN1, CALU, CAMK1D, CAMK2A, CAMK2N1, CAMKK1, CAND1, CANT1, CAPN6, CAPRIN2, CARHSP1, CASKIN1, CASP14, CASP16P, CASP2, CASQ1, CASR, CASZ1, CAT, CATSPER4, CAVIN1, CAVIN3, CBFA2T2, CBX2, CBX3,
CCDC117, CCDC124, CCDC134, CCDC160, CCDC167, CCDC171, CCDC3, CCDC9, CCL22, CCM2L, CCND2, CCNG2, CCNJL, CCNK, CCNO, CCNP, CCNT1, CCNT2, CCT6A, CD151, CD22, CD248, CD2AP, CD2BP2, CD3D,
CD69, CDC25B, CDC27, CDC37L1, CDC42BPA, CDC42BPB, CDC42BPG, CDC42EP2, CDC42EP3, CDCA7L, CDCA8, CDH18, CDH22, CDH7, CDK12, CDK5RAP2, CDK6, CDKAL1, CDKN1A, CDS2, CDX2, CECR2, CELF2, CELSR1, CENPB,
CEP135, CEP350, CEP43, CEP57, CEP57L1, CERCAM, CERS6, CES4A, CFAP119, CFL2, CFTR, CGNL1, CGREF1, CHAMP1, CHI3L1, CHMP4A, CHMP5, CHN1, CHP1, CHRM3, CHRNB4, CHST10, CIBAR2, CIDEB, CILP,
CITED2, CIZ1, CLDN1, CLDN11, CLDN2, CLDN4, CLEC11A, CLEC16A, CLEC1B, CLEC4F, CLGN, CLIP2, CLIP3, CLMP, CLPB, CLSPN, CLSTN1, CLVS2, CNBP, CNGA4, CNIH1, CNIH4, CNN1, CNN2, CNOT12,
CNTNAP2, COCH, COL12A1, COL19A1, COL22A1, COL26A1, COL4A4, COL5A1, COL8A2, COL9A1, COMMD10, COPS8, COX10, COX7A2, CPA4, CPLANE1, CPLX1, CPM, CRACD, CRIP2, CRKL, CRYAA, CRYBB3, CSDC2, CSE1L,
CSGALNACT2, CSNK2B-LY6G5B-1181, CSRNP1, CSRP1, CST6, CTBP2, CTBS, CTC-360G5.8, CTC-432M15.3, CTD-2054N24.2, CTD-2616J11.4, CTD-3193O13.9, CTNNA3, CTNNBIP1, CTRC, CTSB, CTSF, CTSO, CTTNBP2, CUL3, CUL4B, CXADR, CXCL9, CYB561, CYB5B,
CYB5D1, CYB5R4, CYP2D6, CYP3A4, CYP46A1, CYSRT1, DAB2, DBN1, DCAF10, DCAF11, DCAF4, DCAF8, DCDC2, DCDC2B, DCLK2, DCLK3, DCP2, DCTN3, DCTN5, DCUN1D1, DCUN1D5, DCX, DCXR, DDA1, DDB2,
DDI2, DDIT4L, DDN, DDX31, DDX5, DDX6, DEAF1, DEK, DENND1A, DENND1C, DENND2B, DES, DESI1, DFFB, DGAT1, DGKG, DHX15, DIAPH2, DIRAS1, DLGAP3, DMAC1, DMD, DMRTA1, DNAAF9, DNAJA2,
DNAJB2, DNAJC3, DNAJC4, DNASE1L2, DOC2A, DOCK11, DOCK2, DOK4, DPAGT1, DPEP1, DPM2, DPP8, DPYSL3, DRGX, DSCC1, DSE, DSP, DTD2, DTX2, DTX4, DUS1L, DUS2, DUSP2, DVL3, DYNC1LI2,
DYRK2, E2F3, EBF4, ECEL1, ECH1, ECHDC2, EDAR, EDEM1, EDNRB, EEF1A2, EEIG2, EFEMP1, EFEMP2, EFR3A, EHBP1, EHBP1L1, EHD4, EHHADH, EHMT1, EHMT2, EIF1, EIF1B, EIF2B2, EIF2B3, EIF4A2,
EIF4G2, ELANE, ELAVL1, ELAVL2, ELF3, ELFN2, ELK3, ELL, ELL2, ELMO2, ELN, ELOVL4, EMC9, EMD, EME1, EMID1, EMILIN2, EML3, ENC1, ENDOD1, ENG, ENOX1, ENTPD4, ENTPD5, ENTPD7,
EPB41, EPB41L4A, EPHX2, EPM2AIP1, EPOP, EPS8, EPX, ERBB4, ERF, ERGIC2, ERICH4, ERMN, ERO1A, ESRRG, ESYT2, ETFB, ETFBKMT, ETNK1, ETV5, ETV6, EVI2B, EVPL, EXD1, EXOC5, EYA4,
F2, FAHD2A, FAM110D, FAM124A, FAM135B, FAM13A, FAM161A, FAM168A, FAM168B, FAM169BP, FAM174C, FAM184B, FAM20C, FAM216A, FAM221B, FAM229B, FAM81A, FAM8A1, FANCM, FAT2, FAXC, FBN1, FBXL17, FBXL20, FBXL4,
FBXO11, FBXO22, FBXO3, FBXO32, FBXO36, FBXO41, FBXO9, FCER1G, FCRLA, FDX2, FEN1, FGD6, FGF10, FGFBP3, FGFR1, FHIP2B, FHL2, FHL3, FIBIN, FIBP, FKBP4, FLCN, FLG2, FLJ27365, FLRT3,
FLYWCH1, FMOD, FMR1, FNDC4, FNIP1, FNIP2, FOS, FOSB, FOXF1, FOXK2, FOXM1, FOXN1, FOXN4, FOXP3, FRMD4B, FRMD6, FRS2, FSTL1, FSTL4, FTO, FUBP1, FUT9, FXYD1, FZD1, FZD3,
FZD8, G3BP1, G6PC2, G6PC3, GAB2, GABBR1, GADD45G, GALNT1, GANAB, GAREM1, GARIN1A, GBA1, GBE1, GBX2, GCHFR, GDAP1, GDAP1L1, GDF5-AS1, GDI1, GET4, GFPT1, GFRA1, GFRA2, GFUS, GGCX,
GGN, GGPS1, GGT1, GINS2, GJA1, GJB4, GJB6, GK, GLCE, GLI3, GLIPR1, GLIS2, GLRA2, GLRA3, GLRX2, GM2A, GMEB1, GMPPB, GMPR, GMPR2, GNA12, GNA13, GNAO1, GNAT1, GNB4,
GNG12, GNG4, GNG7, GNPDA2, GOLGA3, GOLIM4, GOLT1B, GOT2, GPAT4, GPD2, GPER1, GPR108, GPR12, GPR137, GPR153, GPR155, GPR26, GPR3, GPR37L1, GPR61, GPR83, GPRASP1, GPRASP3, GPRC5A, GPX2,
GPX5, GRAMD2B, GRB7, GRIK4, GRINA, GRM7, GRP, GRSF1, GRWD1, GSC, GSDMD, GSG1L, GSK3A, GSK3B, GSTM5, GSTO2, GSTP1, GUCD1, GUCY1A2, GXYLT1, H2AJ, H3-3B, H6PD, HAAO, HACL2,
HADHA, HAPLN2, HAPLN4, HARS1, HAX1, HBZ, HCFC2, HCN2, HCN4, HCRT, HDAC11, HDAC3, HDAC7, HDIP1, HDX, HEBP2, HECTD2, HECTD4, HECW1, HEG1, HELLS, HELZ, HEPACAM, HERC3, HERPUD1,
HERPUD2, HEY2, HEYL, HGFAC, HHIP, HIC1, HID1, HIF1A, HIP1R, HIPK1, HLA-DMA, HLA-DQA1, HLA-DQA2, HLA-DRA, HLTF, HMGN4, HMOX2, HNRNPA1, HNRNPA3, HNRNPC, HNRNPR, HNRNPU, HOXA2, HOXB8, HOXD11,
HOXD12, HOXD13, HOXD9, HPS1, HSPA12B, HSPA5, HSPB6, HTR6, HUNK, HYOU1, HYPK, IBTK, ICAM3, ICAM4, IDE, IFIT3, IFIT5, IFT20, IGF2, IGF2R, IGLON5, IL10RA, IL17RA, IL1R1, IL1RAPL1,
IL1RN, IL21R, ILK, IMPA2, IMPACT, INAFM1, INAVA, INF2, INPPL1, INSL5, INSRR, INSYN2B, INTS3, INTS6, IPMK, IPO5, IPO7, IQCF6, IREB2, IRF2BP1, IRF3, IRS1, IRX5, ISCA2, ISL2,
ISLR2, ISM2, ITGA5, ITGB7, ITPKC, ITPRIPL1, ITSN1, JAKMIP2, JUN, JUP, KAT5, KAT7, KAZALD1, KBTBD13, KCMF1, KCNB1, KCNC4, KCND1, KCNF1, KCNH1, KCNIP1, KCNJ11, KCNJ5, KCNJ6, KCNJ9,
KCNK10, KCNK12, KCNK15, KCNK5, KCNN3, KCTD12, KDELR3, KDM4A, KDM7A, KGD4, KHDRBS1, KHDRBS2, KIAA1210, KIAA1549, KIAA1549L, KIAA2013, KIDINS220, KIF17, KIF20B, KIF2C, KIF3A, KIF3C, KISS1, KLF10, KLF11,
KLF15, KLHDC10, KLHL11, KLHL13, KLHL23, KLHL31, KLHL6, KMT5B, KPNA1, KPNA4, KPRP, KRT1, KRT17, KRT19, KRT23, KRT3, KRT34, KRT35, KRT36, KRT37, KRT7, KRT71, KRT72, KRT73, KRT78,
KRT79, KRT83, KRT85, KRT86, KRTAP10-2, KRTAP3-2, KRTDAP, KTN1, KY, LAMB2, LANCL1, LAPTM5, LAYN, LBX1, LCE1B, LCE5A, LCK, LCNL1, LDB1, LDLRAD4, LEPROTL1, LETMD1, LGALS1, LGI4, LHB,
LHFPL1, LHX3, LIFR, LIMK1, LIPA, LIPC, LIPT2, LMBR1L, LMF2, LMNB2, LMNTD1, LMTK2, LPGAT1, LPIN2, LPP, LRATD1, LRATD2, LRCH4, LRMDA, LRP3, LRRC15, LRRC19, LRRC20, LRRC25, LRRC3C,
LRRC40, LRRC56, LRRC7, LRRN1, LRSAM1, LRTM2, LSM12, LSM3, LSM6, LSMEM1, LTA, LTBP3, LURAP1L, LUZP1, LUZP2, LY6G5B, LYPD3, LYRM4, MAF1, MAFG, MAFK, MAGT1, MAML1, MAP1A, MAP1LC3B,
MAP2K6, MAP3K3, MAP3K4, MAPK1, MAPK11, MAPK15, MAPK8IP2, MAPKBP1, MARCHF7, MARCHF8, MARF1, MARK4, MATR3, MAZ, MBD2, MBNL1, MBOAT2, MBTPS2, MCCD1, MCFD2, MCL1, MDGA1, MDGA2, MDK, MED16,
MED27, MED8, MEF2C, MEF2D, MELK, MEOX1, MEPCE, METTL24, METTL9, MFAP4, MFHAS1, MFRP, MGA, MGAT5, MIA3, MICALL2, MICOS13, MIMS2, MINDY2, MINPP1, MIPOL1, MIR1199, MIR1915HG, MKRN2, MLANA,
MLC1, MLLT3, MLXIP, MLXIPL, MMADHC, MMGT1, MMP16, MN1, MOBP, MORF4L1, MORN2, MPC1, MPHOSPH8, MPHOSPH9, MPL, MPLKIP, MPP1, MPPED1, MRGPRF, MRPL24, MRPL47, MRPL57, MRPS10, MRPS18B, MRPS21,
MRPS25, MS4A2, MSL2, MSN, MTA3, MTBP, MTFP1, MTX3, MUSTN1, MXRA8, MYBPC3, MYCBP2, MYH10, MYH9, MYO10, MYO16, MYO1D, MYO1F, MYO7B, MYORG, MYPN, MYPOP, N4BP1, NAA10, NADK,
NAGA, NARS1, NASP, NAT10, NAT16, NAV1, NAV2, NAXE, NBEAL2, NCAM1, NCDN, NCF1, NCKAP5, NCOA7, NDFIP2, NDRG1, NDRG2, NDUFA3, NDUFS7, NDUFV1, NECAB3, NEGR1, NEK8, NEURL4, NEUROD2,
NEUROD4, NFASC, NFATC1, NFATC2, NFIA, NFIC, NFIX, NFYA, NFYB, NHERF2, NHLRC4, NIBAN1, NIBAN2, NICN1, NINJ1, NIPAL1, NIPSNAP2, NISCH, NKAP, NKAPD1, NKIRAS2, NKPD1, NKX2-3, NLN, NLRC5,
NLRP13, NLRP4, NME1-NME2, NME2, NME6, NMT2, NOP56, NOTCH1, NOTCH2NLA, NOVA1, NPM2, NR5A2, NR6A1, NRBF2, NRF1, NRG2, NRGN, NRIP3, NRSN2, NRXN3, NSD3, NSF, NSUN4, NT5C2, NT5E,
NTN5, NTSR1, NUAK2, NUDCD3, NUDT14, NUDT21, NUDT3, NUMBL, NUP153, NUP50, NUP58, NUP98, NUPR1, NUS1, NUTF2, NYNRIN, OAZ2, OCIAD2, OCM, OCM2, ODAD3, OGN, OLA1, OMP, OPCML,
OPHN1, ORC4, OSBPL2, OSBPL7, OSER1, OSGIN2, OTOP2, OTUB1, OTUD3, OTUD4, OTUD5, OTUD7B, OXSR1, P2RX1, P2RX2, P2RX5, P2RY1, P2RY13, P3H3, P3H4, PACS1, PACS2, PACSIN2, PADI1, PAIP2B,
PAK1, PAK2, PALLD, PALM2AKAP2, PAPPA, PAQR4, PAQR7, PARP8, PAWR, PAX2, PAX3, PAX8, PAXBP1, PBOV1, PC, PCBP3, PCDH1, PCED1A, PCMTD2, PCNP, PCP4L1, PCSK1, PCSK1N, PDCD6, PDE1B,
PDGFD, PDGFRA, PDHB, PDIA3, PDIK1L, PDK3, PDRG1, PDS5A, PDS5B, PDXDC1, PEG10, PEG3, PELO, PELP1, PEMT, PEPD, PERM1, PERP, PEX3, PFKFB3, PFKM, PGLYRP1, PGLYRP2, PHACTR2, PHB1,
PHEX, PHF3, PHLDB1, PHLPP2, PHYHIP, PI15, PI3, PIAS2, PIGP, PIK3C3, PIK3R1, PIK3R3, PIK3R6, PIP4K2C, PIP5KL1, PIWIL3, PJA2, PKHD1, PKM, PKP1, PLA2G15, PLA2G4C, PLAU, PLCB3, PLEC,
PLEKHA3, PLEKHA6, PLEKHG2, PLEKHH1, PLEKHM3, PLEKHO2, PLIN4, PLN, PLRG1, PMEPA1, PNCK, PNISR, PNKP, PNMA3, PNPLA6, PNPLA7, PNPT1, POC1B, PODNL1, POGK, POGZ, POLH, POLR2C, POLR3D, POLR3F,
PON1, POSTN, PPFIA1, PPFIA2, PPFIA4, PPIP5K1, PPM1A, PPM1D, PPM1F, PPP1R13B, PPP1R21, PPP1R37, PPP1R3B, PPP1R7, PPP1R9A, PPP2R1B, PPP2R2C, PPP3CA, PPP3R1, PPP6C, PPP6R2, PRAF2, PRDM11, PRDM16, PRDX2,
PRG2, PRICKLE2, PRKAA1, PRKAB1, PRKACA, PRKAR2B, PRKCSH, PRKD1, PRKN, PRMT1, PRMT2, PRMT8, PRND, PRODH, PRPF38B, PRPS2, PRR19, PRR5L, PRRT2, PRRX1, PRSS36, PRTN3, PSAP, PSD4, PSENEN,
PSMC1, PSMD10, PSMD11, PSMD12, PSMD8, PSME1, PSMF1, PSPC1, PTAR1, PTBP2, PTGDR, PTGDR2, PTGES2, PTGFRN, PTK7, PTP4A3, PTPN1, PTPN2, PTPN22, PTPN5, PTPRM, PTPRT, PTTG1IP, PURB, PWWP2A,
PXN, QTRT2, RAB2A, RAB33B, RAB35, RAB3A, RAB3C, RAB4A, RAB6B, RABGEF1, RAC3, RAI1, RALY, RANBP6, RAP1GAP2, RAPGEF6, RASEF, RASGEF1A, RASGRF1, RASL11B, RASSF4, RASSF6, RASSF7, RASSF8, RAVER2,
RBAK, RBFOX1, RBL2, RBM12, RBM27, RBM46, RBMS1, RBMS3, RBP1, RCAN1, RCN3, RCVRN, RDH10, RDX, REEP2, RELB, REPS1, REPS2, REXO1, RFLNB, RFTN1, RFX1, RFX3, RFXANK, RIC1,
RIC3, RIC8B, RIMBP2, RIPK3, RIPK4, RLF, RLIM, RMND5A, RNASE12, RNASE3, RNASE6, RNASEH2B, RNASEH2C, RNASEL, RNF130, RNF141, RNF144B, RNF150, RNF170, RNF180, RNF25, RNF31, RNF39, RNF4, ROBO3,
ROR2, RP4-539M6.19, RPAP2, RPL10, RPL36A, RPL37, RPL9, RPP14, RPP25, RPRD1A, RRAGC, RRAGD, RSBN1L, RSPO3, RTL5, RUNX2, RUSC1, RWDD4, S1PR1, SACK1C, SAMD14, SAMD5, SAMD9L, SAP25, SAR1B,
SARS2, SASH3, SATB1, SATB2, SBNO1, SCD5, SCIMP, SCN2B, SCN3B, SCN5A, SCNN1A, SCRN1, SCT, SDAD1, SDR39U1, SEC24A, SEC24D, SEC63, SELPLG, SEM1, SEMA4F, SEMA6B, SENP2, SENP3, SEPTIN2,
SERINC3, SERP1, SERPINA5, SERPINB1, SERPINB5, SERPINF1, SERTAD4, SESN3, SESTD1, SETD9, SEZ6L2, SF1, SFN, SFXN3, SFXN5, SGCB, SGO1, SGSM2, SGTB, SH3BP2, SH3GLB1, SH3RF2, SHC3, SHISA9, SHROOM1,
SHROOM4, SIK2, SIM2, SIRPA, SIRT6, SIX6, SKIC3, SLAIN2, SLAMF1, SLAMF9, SLC12A4, SLC16A10, SLC16A3, SLC16A6, SLC16A9, SLC17A7, SLC18A3, SLC1A1, SLC1A2, SLC1A3, SLC1A5, SLC22A7, SLC22A8, SLC24A1, SLC24A2,
SLC24A4, SLC25A34, SLC25A53, SLC27A4, SLC2A5, SLC30A10, SLC30A3, SLC30A4, SLC30A7, SLC35A1, SLC36A1, SLC36A4, SLC38A12, SLC39A11, SLC43A2, SLC45A4, SLC46A3, SLC4A1, SLC4A5, SLC5A8, SLC66A2, SLC67A1, SLC6A17, SLC6A8, SLC7A6,
SLC7A7, SLC8A1, SLIT2, SLITRK4, SLMAP, SLX4, SMARCA5, SMC1A, SMG1, SMG6, SMIM17, SMIM3, SMLR1, SMNDC1, SMURF1, SMURF2, SMYD5, SND1, SNHG28, SNHG32, SNORC, SNRPE, SNRPF, SNX30, SNX8,
SORL1, SOX11, SP1, SP3, SPAG6, SPATA18, SPCS2, SPCS3, SPHAR, SPHK2, SPHKAP, SPINDOC, SPMIP4, SPOCD1, SPOCK1, SPOUT1, SPPL2A, SRBD1, SREBF2, SREK1IP1, SRF, SRL, SRSF1, SRSF6, SRSF7,
SSBP2, SSBP3, SSC4D, SSTR3, SSX2IP, ST3GAL3, ST7L, ST8SIA2, STAB2, STAC, STAG3, STARD10, STAT5B, STC2, STIM1, STIMATE, STIMATE-MUSTN1, STIP1, STK11, STK24, STK25, STK33, STK40, STMN4, STON1,
STRADB, STRIP2, STRN3, STRN4, STT3A, STX12, STX16, STX17, STX18, STX3, STXBP5L, STYK1, SUB1, SUGT1, SULF2, SUV39H1, SV2A, SWT1, SYNCRIP, SYNGR3, SYNPO, SYNRG, SYT1, TAC3, TAF7L,
TAGAP, TAPT1, TAS2R5, TASOR, TAX1BP1, TBC1D1, TBC1D12, TBC1D19, TBC1D4, TBCCD1, TBX15, TBX19, TBX3, TCAP, TCEA1, TCERG1, TCFL5, TDG, TDRD3, TDRD9, TECPR1, TECPR2, TEF, TENT4B, TENT5B,
TENT5C, TEX261, TEX44, TFAP2B, TFPT, TFR2, TGM7, TH, THBS1, THBS4, THOC1, THSD4, THY1, TIAL1, TIGD2, TIMM17A, TIMM50, TIMM8B, TIMP2, TLN1, TLR9, TMED1, TMED6, TMEM106A, TMEM115,
TMEM119, TMEM120B, TMEM125, TMEM139, TMEM163, TMEM170A, TMEM170B, TMEM184A, TMEM184C, TMEM201, TMEM222, TMEM237, TMEM252, TMEM268, TMEM33, TMEM40, TMEM50A, TMEM50B, TMEM53, TMEM68, TMEM79, TMEM82, TMEM97, TMF1, TMPO,
TMPRSS9, TNFRSF4, TNIK, TNKS, TNKS2, TOM1L2, TOP1, TOPBP1, TOR1AIP2, TOR1B, TP53, TPD52L2, TPM3, TPRN, TRAF7, TRAM2, TRAPPC3, TRAT1, TRDMT1, TRHDE, TRIB2, TRIM26, TRIM44, TRIM47, TRIM54,
TRIM9, TRIP11, TRPC3, TRPM3, TRPM7, TRPV4, TSC22D1, TSLIG2, TSN, TSPAN15, TSPAN17, TSPAN33, TSPAN6, TSSK6, TTC36, TTC39A, TTLL12, TTLL4, TTPAL, TTR, TUBB, TULP1, TUSC2, TUT1, TWF1,
TWIST1, TXK, TXN, TXNDC5, TXNL1, UACA, UBAC2, UBASH3A, UBE2E3, UBE2H, UBE2J1, UBE2K, UBE2Z, UBE3A, UBFD1, UBN1, UBP1, UBQLNL, UBR1, UBXN7, UCK1, UCP3, UNC93B1, UPF3B, UQCRC1,
UQCRQ, USF2, USP1, USP10, USP14, USP15, USP28, USP30, USP31, USP33, USP36, USP45, USP47, USP48, USPL1, VAC14, VAMP2, VAPA, VAPB, VAT1, VCL, VCP, VEZF1, VGLL3, VIPR1,
VIPR2, VIRMA, VKORC1, VPS28, VPS35, VPS36, VPS37A, VPS37D, VPS8, VSIG1, VSIG10L, VSIG4, VSIG8, VSTM2B, VTN, VWA5B2, VWA7, VWF, WDCP, WDFY1, WDPCP, WDR37, WDR45, WDR47, WDR81,
WFDC2, WNK4, WNT7B, WNT9B, WRNIP1, WWC1, WWP2, XIAP, XRN1, XRRA1, YAF2, YEATS2, YIF1B, YLPM1, YTHDF2, YTHDF3, YWHAZ, YY1, ZBED3, ZBTB20, ZBTB21, ZBTB4, ZBTB46, ZBTB47, ZBTB7A,
ZC2HC1A, ZC3H12A, ZC3H15, ZC3H3, ZC3H6, ZCCHC3, ZDHHC14, ZDHHC22, ZDHHC3, ZDHHC7, ZFP36L1, ZFP36L2, ZFP62, ZFP90, ZFTRAF1, ZFYVE26, ZFYVE27, ZG16, ZGLP1, ZHX2, ZKSCAN1, ZMAT2, ZMAT4, ZNF2, ZNF207,
ZNF24, ZNF275, ZNF281, ZNF286B, ZNF335, ZNF341, ZNF385A, ZNF391, ZNF423, ZNF449, ZNF496, ZNF510, ZNF516, ZNF570, ZNF618, ZNF652, ZNF654, ZNF750, ZNF768, ZNF777, ZNF783, ZNF787, ZNF804B, ZNF831, ZSCAN22,
ZSCAN29, ZSWIM1
